Organism: Homo sapiens
Source: Harmonizome dataset GeneRIF Biological Term Annotations
Set type: biological term
Association: gene-biological term associations from literature-supported statements describing functions of genes
Measurement: association by literature curation

Genes (15):
- AMH (anti-Mullerian hormone)
- DAZL (deleted in azoospermia like)
- NR2C2 (nuclear receptor subfamily 2 group C member 2)
- AZF1
- CFTR (CF transmembrane conductance regulator)
- FHL5 (four and a half LIM domains 5)
- POLG (DNA polymerase gamma, catalytic subunit)
- SLC26A3 (solute carrier family 26 member 3)
- DAZ1 (deleted in azoospermia 1)
- CD14 (CD14 molecule)
- SLC9A3 (solute carrier family 9 member A3)
- MTHFR (methylenetetrahydrofolate reductase)
- PLCZ1 (phospholipase C zeta 1)
- DMPK (DM1 protein kinase)
- FMR1 (fragile X messenger ribonucleoprotein 1)

Set: subfertility
